Organism: Homo sapiens
Source: Gene Ontology annotations
Aspect: biological process
Evidence codes: IEA electronic annotation; IMP mutant phenotype

Genes annotated directly (1):
- GUK1 (guanylate kinase 1): involved in, IMP PMID:31201273; IEA

GO term: dGDP biosynthetic process
The chemical reactions and pathways resulting in the formation of dGDP, deoxyguanosine diphosphate, (2'-deoxyguanosine 5'-diphosphate).
Identifier: GO:0006185
Synonyms: dGDP anabolism; dGDP biosynthesis; dGDP formation; dGDP synthesis
Parent terms: is a purine deoxyribonucleotide biosynthetic process; is a purine deoxyribonucleoside diphosphate biosynthetic process; is a deoxyribonucleoside diphosphate biosynthetic process; is a dGDP metabolic process
